Organism: Homo sapiens
Source: miEAA, miRTarBase mature

microRNAs (14):
- hsa-miR-3163
- hsa-miR-34b-3p
- hsa-miR-4644
- hsa-miR-185-5p
- hsa-miR-4306
- hsa-miR-224-3p
- hsa-miR-653-3p
- hsa-miR-107
- hsa-miR-3662
- hsa-miR-103a-3p
- hsa-miR-1827
- hsa-let-7b-5p
- hsa-miR-5192
- hsa-miR-522-3p

microRNA set: ZNF606
